Organism: Rattus norvegicus
Source: SMPDB, Enrichment Map gene sets
Note: members projected from human orthologs

Genes (12):
- Msrb3 (methionine sulfoxide reductase B3)
- Shmt1 (serine hydroxymethyltransferase 1)
- Dnmt1 (DNA methyltransferase 1)
- Mat2a (methionine adenosyltransferase 2A)
- Srm (spermidine synthase)
- Cth (cystathionine gamma-lyase)
- Chdh (choline dehydrogenase)
- Cbs (cystathionine beta synthase)
- Amd1 (adenosylmethionine decarboxylase 1)
- Mthfr (methylenetetrahydrofolate reductase)
- Msrb2 (methionine sulfoxide reductase B2)
- Bhmt (betaine-homocysteine S-methyltransferase)

Pathway: Cystathionine beta-Synthase Deficiency
Identifier: SMP0000177
